NONHSAG048759
Homo sapiens, miEAA, NPInter mature

microRNAs (39):
- hsa-miR-129-5p
- hsa-miR-130a-3p
- hsa-miR-130b-3p
- hsa-miR-144-3p
- hsa-miR-155-3p
- hsa-miR-216a-3p
- hsa-miR-25-3p
- hsa-miR-299-3p
- hsa-miR-301a-3p
- hsa-miR-301b-3p
- hsa-miR-302a-3p
- hsa-miR-302b-3p
- hsa-miR-302d-3p
- hsa-miR-302e
- hsa-miR-340-5p
- hsa-miR-363-5p
- hsa-miR-3666
- hsa-miR-367-3p
- hsa-miR-3681-3p
- hsa-miR-372-3p
- hsa-miR-373-3p
- hsa-miR-377-3p
- hsa-miR-382-5p
- hsa-miR-4295
- hsa-miR-452-3p
- hsa-miR-454-3p
- hsa-miR-4676-3p
- hsa-miR-495-3p
- hsa-miR-506-3p
- hsa-miR-520a-5p
- hsa-miR-520b-3p
- hsa-miR-520c-3p
- hsa-miR-520d-5p
- hsa-miR-520e-3p
- hsa-miR-526b-3p
- hsa-miR-5688
- hsa-miR-892c-3p
- hsa-miR-92a-1-5p
- hsa-miR-92b-3p
